# Coffin syndrome 1

Organism: Homo sapiens
Source: Enrichr library Rare Diseases AutoRIF Gene Lists
Set type: genes associated with a disease
Resource: https://amp.pharm.mssm.edu/geneshot/

Genes (121):
- NAV1 (neuron navigator 1)
- SMARCA4 (SWI/SNF related BAF chromatin remodeling complex subunit ATPase 4)
- IGF1 (insulin like growth factor 1)
- CD99 (CD99 molecule (Xg blood group))
- CA1 (carbonic anhydrase 1)
- RPS6KA5 (ribosomal protein S6 kinase A5)
- BOK (BCL2 family apoptosis regulator BOK)
- PTER (phosphotriesterase related)
- EZH2 (enhancer of zeste 2 polycomb repressive complex 2 subunit)
- A2M (alpha-2-macroglobulin)
- PHKA2 (phosphorylase kinase regulatory subunit alpha 2)
- HSF1 (heat shock transcription factor 1)
- ARC (activity regulated cytoskeleton associated protein)
- KIT (KIT proto-oncogene, receptor tyrosine kinase)
- SOX12 (SRY-box transcription factor 12)
- ATF4 (activating transcription factor 4)
- HAL (histidine ammonia-lyase)
- RPS6KA6 (ribosomal protein S6 kinase A6)
- FAP (fibroblast activation protein alpha)
- CCK (cholecystokinin)
- GRPR (gastrin releasing peptide receptor)
- CEL (carboxyl ester lipase)
- MBP (myelin basic protein)
- HPN (hepsin)
- GHRH (growth hormone releasing hormone)
- ARID1B (AT-rich interaction domain 1B)
- MITF (melanocyte inducing transcription factor)
- RASA2 (RAS p21 protein activator 2)
- MAK (male germ cell associated kinase)
- WRN (WRN RecQ like helicase)
- CD4 (CD4 molecule)
- PAX3 (paired box 3)
- SMARCE1 (SWI/SNF related BAF chromatin remodeling complex subunit E1)
- TNFSF11 (TNF superfamily member 11)
- CHM (CHM Rab escort protein)
- MAPK1 (mitogen-activated protein kinase 1)
- MARCO (macrophage receptor with collagenous structure)
- PHF6 (PHD finger protein 6)
- NES (nestin)
- MYC (MYC proto-oncogene, bHLH transcription factor)
- SOX11 (SRY-box transcription factor 11)
- POLL (DNA polymerase lambda)
- SAMHD1 (SAM and HD domain containing deoxynucleoside triphosphate triphosphohydrolase 1)
- CALCA (calcitonin related polypeptide alpha)
- APC (APC regulator of Wnt signaling pathway)
- FBXO28 (F-box protein 28)
- HP (haptoglobin)
- SHANK3 (SH3 and multiple ankyrin repeat domains 3)
- XPR1 (xenotropic and polytropic retrovirus receptor 1)
- DICER1 (dicer 1, ribonuclease III)
- EGR1 (early growth response 1)
- FBN1 (fibrillin 1)
- SMARCB1 (SWI/SNF related BAF chromatin remodeling complex subunit B1)
- FAM3C (FAM3 metabolism regulating signaling molecule C)
- SOX4 (SRY-box transcription factor 4)
- FOS (Fos proto-oncogene, AP-1 transcription factor subunit)
- C2 (complement C2)
- POU3F4 (POU class 3 homeobox 4)
- MTOR (mechanistic target of rapamycin kinase)
- ELK1 (ETS transcription factor ELK1)
- BID (BH3 interacting domain death agonist)
- TREX1 (three prime repair exonuclease 1)
- TP53 (tumor protein p53)
- C7 (complement C7)
- TRIO (trio Rho guanine nucleotide exchange factor)
- CSNK2A1 (casein kinase 2 alpha 1)
- PRKN (parkin RBR E3 ubiquitin protein ligase)
- SMARCC2 (SWI/SNF related BAF chromatin remodeling complex subunit C2)
- FAS (Fas cell surface death receptor)
- MAPK8 (mitogen-activated protein kinase 8)
- SNRK (SNF related kinase)
- PDHA1 (pyruvate dehydrogenase E1 subunit alpha 1)
- ATR (ATR checkpoint kinase)
- PSD (pleckstrin and Sec7 domain containing)
- ACTB (actin beta)
- MECP2 (methyl-CpG binding protein 2)
- PTPN11 (protein tyrosine phosphatase non-receptor type 11)
- ZFPM2 (zinc finger protein, FOG family member 2)
- MAP2K1 (mitogen-activated protein kinase kinase 1)
- SOX10 (SRY-box transcription factor 10)
- POLI (DNA polymerase iota)
- WNT16 (Wnt family member 16)
- EDN3 (endothelin 3)
- FGF19 (fibroblast growth factor 19)
- CD34 (CD34 molecule)
- IRS1 (insulin receptor substrate 1)
- TAT (tyrosine aminotransferase)
- RNASEH2A (ribonuclease H2 subunit A)
- MKI67 (marker of proliferation Ki-67)
- CPED1 (cadherin like and PC-esterase domain containing 1)
- CRP (C-reactive protein)
- RPS6KA3 (ribosomal protein S6 kinase A3)
- TYK2 (tyrosine kinase 2)
- RIT1 (Ras like without CAAX 1)
- CHD4 (chromodomain helicase DNA binding protein 4)
- DLX1 (distal-less homeobox 1)
- COL2A1 (collagen type II alpha 1 chain)
- BAD (BCL2 associated agonist of cell death)
- BCL2L1 (BCL2 like 1)
- FLI1 (Fli-1 proto-oncogene, ETS transcription factor)
- TTPA (alpha tocopherol transfer protein)
- ATRX (ATRX chromatin remodeler)
- SMARCA2 (SWI/SNF related BAF chromatin remodeling complex subunit ATPase 2)
- PLXNA2 (plexin A2)
- PAX6 (paired box 6)
- CREB1 (cAMP responsive element binding protein 1)
- POLE (DNA polymerase epsilon, catalytic subunit)
- NF1 (neurofibromin 1)
- PDK1 (pyruvate dehydrogenase kinase 1)
- EGF (epidermal growth factor)
- KDM3B (lysine demethylase 3B)
- ARID1A (AT-rich interaction domain 1A)
- GLRA2 (glycine receptor alpha 2)
- SOX9 (SRY-box transcription factor 9)
- MAPKAP1 (MAPK associated protein 1)
- HCRT (hypocretin neuropeptide precursor)
- EDNRB (endothelin receptor type B)
- SCN1A (sodium voltage-gated channel alpha subunit 1)
- EP300 (EP300 lysine acetyltransferase)
- HDAC1 (histone deacetylase 1)
- DMD (dystrophin)
